# H3K4me3_Adult Liver (part 1 of 2)

Organism: Homo sapiens
Source: Harmonizome dataset Roadmap Epigenomics Histone Modification Site Profiles
Set type: histone modification site profile
Association: gene-histone modification site profile associations by modification of histone near gene in cell or tissue
Measurement: histone DNA-binding by ChIP-seq

Genes (4791):
LOC100129361, CLXN, PIGH, RFK, WDR4, TYW5, PRRT2, NFE2L3, MAX, PIP4P2, LRRC8A, EIF4E2, CPVL, CCDC122, EFCAB14, RRBP1, ANAPC16, TMEM141, PAXX, SLC25A19, VPS4A, SUMO3, C1orf52, MAP4K3, GYS1,
NDUFA9, HASPIN, ZNF285, THAP7, TRIM62, TSPAN2, DCTD, WDR75, ERAL1, RPS12, BCL7C, TCEAL8, RIC3, SCN1B, DYRK3, SMURF2, PTGFR, HOMER1, MEX3D, EFL1, TUSC3, ATAD3B, LINC00526, USP37, CLMB,
SAP18, NUDCD1, CLIP1, GINM1, RAP1GAP2, RAP2A, SMIM19, GPC3, TNKS2, PDCD7, ANKRD36B, EIF2AK4, CCDC171, ZBTB49, PPIEL, SPOCK3, SGPP2, CACNA2D2, C5orf34, ZNF257, HUNK, KANK3, COQ3, SLC2A8, FUCA1,
GLI4, SGF29, LRRC20, RHPN1, ABLIM2, TAF5L, SIKE1, H4C4, LINC00240, TIMM10, ZFP37, FDXACB1, ZNF175, RGS7BP, KCNJ3, CENPU, FBXO32, LOC285074, CPSF2, SEPTIN5, MINDY1, ZNF28, C11orf91, TIMM29, DTD2,
DIPK1A, GPX4, FAM50B, ERG, PTPN4, PBK, ZNF843, PPP4R1L, TPX2, DYNC2I2, SLF1, MUL1, STYXL1, NUP160, SMAGP, SYN3, P2RY1, KIF21B, RBM25, C15orf40, TIPARP-AS1, RASA1, NME4, HECTD1, NPPC,
SLAIN2, HNRNPUL2, WDR17, ZFP41, NOP2, MRPS11, HPSE, NSMCE1, BMP2, PSMC5, EXOSC3, SLIRP, ARID3A, FAM81A, UBA7, VRK3, CS, ACADSB, RHEBL1, ZBED8, PCLAF, CENATAC, ZNF337, PRICKLE4, FAM174B,
H2AC8, RP2, SPC25, IDNK, RPS20, SPTSSB, SLC25A40, ODR4, ZHX2, CARD10, PARD3B, NKX3-2, AZIN1, CATSPERZ, VAMP4, DMAC2L, LRIF1, LIN7C, DNTTIP2, VMA21, GOPC, LHX9, TBC1D23, MIR638, UBA3,
NUSAP1, RBM12B-AS1, ZNF815P, BICDL1, TFPI2, RBM11, TMEM256-PLSCR3, RPAP1, CSTB, WBP11, TPPP, KMT2A, SLC43A3, EPB41, ADAT2, RAPGEF6, VMAC, OVCA2, UROC1, POLDIP3, PGS1, PYCARD, TTC21A, GMCL1, PLEKHG6,
LOC100507501, TTC23L, ZCCHC12, CEBPA, SPATA6, ST20-MTHFS, CEP131, CALB2, VPS4B, PES1, MRPL46, POGLUT3, SMAD9, SAFB2, ELP4, NDUFA13, AGRN, ZNF112, CCT7, SPNS2, ABL2, DCPS, MRPS9, KIZ, ATP5MC1,
PCMTD1, PXMP2, SPRING1, POLR2D, CDKN2B, UBE2D4, CHTOP, LRAT, SPOPL, SPIRE2, TVP23C, ZNF133, TROAP, HSF2BP, FCAMR, NFS1, CCNQ, SEC23IP, CEMIP, PHF10, GLRX, ZNF620, SPATA24, NUP133, CFAP36,
GTF2H1, VWA2, WHRN, CFAP46, AUP1, EXOC2, MZT1, DGKD, DCTN4, ZNF793, YWHAG, MRPL41, ZNF286A, EEF1AKMT2, ARHGAP19-SLIT1, TMEM50B, FABP5, ISM2, EFHD1, SNHG12, MIR191, RAB26, TWSG1, HSPG2, DNAAF4-CCPG1,
FPGT-TNNI3K, INPP5J, CHLSN, PDAP1, CANX, PPP2R3C, TEAD2, MIR4638, AHCTF1, SNX32, BLOC1S5-TXNDC5, MPV17, ANAPC13, RFXANK, TMEM184C, FREM2, TBKBP1, ITGB3, TENT2, AKR7A2, ZNF630, GMPPB, CETN3, TSC22D3, PPP1CA,
ENPP7, NAP1L5, DOLK, SWI5, RPL24, GPRC5A, LOC645166, LCA5, CSTPP1, H4C8, NKAIN3, AURKAIP1, TM7SF2, SPATA2, UBE2Q2P1, ARFIP1, DHFR, POU6F2, DARS2, RPL35A, MAB21L2, RBPMS2, ALPL, ANGPTL3, KIAA1549,
RALGDS, SLC10A3, THAP12, LOC100288842, CDKL5, MDH2, DDX54, ITPR3, HSD17B7, RAD51D, DCUN1D3, RNF207, KLHL12, FAT4, PWWP2A, ZSCAN25, CACNB2, MIR31HG, RNF34, ZCCHC9, POLL, GOLGA3, KMT5A, LCMT1, VSIG10,
ZNF695, DGCR6, UBN1, INVS, FRMD3, MIR4767, ZFYVE28, DENND6B, MBOAT2, CD99L2, KCTD10, RASGRF2, DNLZ, PLAAT5, KIF24, FAM13A, SDK1, COL18A1, SH3PXD2B, ASCL1, RANBP1, ZNF114, SLC39A8, TBC1D5, POLE4,
RNF32, WNK3, TCEAL9, DMAP1, ZCCHC17, PDCD2L, INHBB, CDKL3, LPIN3, CDK19, CASTOR3P, TMEM250, LRRC8C, RNF11, C2CD2, FAM53A, DYNC2I1, PMEL, METTL23, MRPL38, CFAP119, ZNF880, C1D, CSGALNACT2, MMRN2,
IGF1R, KDM6A, ELMOD3, ZC3HAV1L, AMPD3, TNFSF13B, SNAI3, TRMT112, SPECC1, HHIPL1, ASAP3, CR2, ATG10, CDPF1, RPS3A, TAF1A, PLCD1, CCNA2, COL24A1, TIMM23, POLA1, RARRES1, HSPA4, RPUSD4, AXDND1,
HERC3, CPS1, POFUT2, AGGF1, CLUL1, FGF5, SZT2, CFAP90, DEPDC1, CHD8, TMCC2, PCDH20, GLO1, IFIH1, BNIP3L, SSU72, STX4, CCDC175, SNORA57, POLA2, PHYH, SYTL4, CIZ1, SOS2, TRAPPC5,
CDCA2, MAP9, CLHC1, CENPV, ZMYND15, CXorf58, ZNF300P1, FAM24B-CUZD1, ZFPM2, MICU2, LOC728084, OXCT1, GNG10, PAIP2B, CAPS2, YWHAH-AS1, QPCTL, RAC3, POMZP3, LOC728819, RCE1, MRPL10, ZMYND19, RBM48, ZBTB39,
COX19, FRG1BP, PURG, CFAP92, MBD3, TOR4A, PXT1, ARPIN-AP3S2, UAP1L1, TMEM87A, IMPDH1, SNAP29, UBTD1, DOK5, VWA1, HES1, IL10RB, SUGT1P1, IGFBP6, YIF1B, RABEP2, CHCHD5, ASXL2, LOC100287944, NME6,
ENTPD3, GIN1, TTI1, PDCD10, CLSPN, YIPF2, H2BC5, ODF2L, CPLANE2, TUBGCP2, LETMD1, RABGGTA, CENPL, C2orf76, TRPC3, SPAST, NOC4L, MXD3, STIL, EIF3G, DDOST, MSH2, FAM66C, PRR14, RPL23AP82,
USP32, TNFSF12-TNFSF13, SCML1, TMED1, APPBP2, PIAS3, CAMK2D, ERBB2, GPR161, ZBTB1, CCDC157, CDIP1, TOMM20L, PARP15, PDLIM5, TBXA2R, ORMDL2, MOXD1, NUDT16L1, LOC728323, TLK2, DHRS12, ADAR, MTCH1, ZBTB6,
SPIRE1, UST, C1orf210, STK26, IPPK, CNP, HACD4, NXF1, OFD1, NDUFAF3, KIFBP, FAM227B, HDAC10, TUBB2A, HAGH, BCAS3, LRFN2, SLC35A2, MRPS31, ZDHHC4, NENF, UBE2T, SETMAR, RRN3, PPOX,
METTL24, ASXL3, NUDCD3, EVA1C, DENND5A, RAD51, TRAP1, EIF2S3, BRWD3, HELZ, CDK11B, OTULINL, VAV3, KIF26A, SLC25A53, MECP2, SUB1, IMP4, TMA16, MRPL53, LOC645513, TXNDC9, CYB5B, RAB22A, GTF2H2C,
RANGAP1, GAS7, CCDC180, MED7, DCAF1, MBTD1, EXOSC1, ZNF707, RASSF7, PON3, NQO1, PIK3CG, TYRO3, ZNF467, CYP2A6, UQCRC2, ALOX5, ERC1, UGT1A3, LOC440461, TCTA, EFCAB13, RIMKLA, PDCL3, OASL,
PRELID3A, DLX2, TUBE1, ADISSP, PCED1A, BRD3OS, GALNT3, CRBN, PRMT7, SKIC8, HNRNPUL2-BSCL2, CCNE2, WIPI1, DARS1, CEP78, DGCR6L, SCIN, DCAF6, SRPK2, TSPAN17, GATB, RPS6KB1, CTNNA2, GAB1, MAPKBP1,
TMEM219, C1RL-AS1, IGSF9, TRAPPC11, FA2H, TUBD1, C1orf216, TSR3, CCN3, PCNA-AS1, RIC8A, PVR, GOLGA7, SMYD4, MGC72080, SS18L2, DLGAP5, FLVCR1-DT, PLEKHG7, NKRF, MIA3, POLR3C, USP4, TMEM54, NOXA1,
WNT9A, GALK1, POLD4, TRIP12, PREPL, RABL2A, ASH2L, KCNJ5, CHST14, GTF2H3, PCDH7, RNF121, DDX46, SNX27, SLC46A3, VPS35, OBSL1, SMIM15, P4HTM, ANKRD49, DMAC1, C19orf48P, OBI1, DNAAF5, STXBP5,
EGFLAM, CCDC198, DENND1C, NT5C3A, VANGL2, RBM45, COPB1, RBM34, PLD1, ZNF786, MXD4, FLJ30679, HTT, DPCD, MFAP3L, ENTREP2, RAB5C, SLC6A4, SHPRH, DIMT1, USP19, RPPH1, MIR4710, BPNT1, RBBP7,
TECPR1, ZNF565, TRMT1L, LOC401052, HIRIP3, METTL6, KBTBD8, SNRPD2, SRSF11, BBS1, PPP1R7, FKBP8, PATJ, METAP1, SMG7, CAPN15, ANKS3, RAD21-AS1, TTC29, FAM86C1P, FAM78B, PLCB4, RRM1, SLC4A8, PLPPR1,
LBP, ELOVL4, TCTN1, ARHGAP5, KAT6B, LOC100288846, PLEKHH3, TFIP11, CLCC1, PRKRIP1, SERF2, RMP64, STOX1, COL23A1, ZNF358, PREX2, ATAD2B, FIP1L1, CCDC144BP, MRPL9, PRDM15, MARK2P9, BRAF, MCM6, BUB1B,
POLR3E, PHOSPHO2, TBC1D1, SDHAF1, LOC389705, ERICH5, KCNN2, ACTR3B, L2HGDH, SLC22A4, PRUNE1, DNAAF1, SLC25A14, VRK2, RTL8A, AIM2, AP4E1, DNAL4, NPM3, KCTD15, MAU2, SEPTIN7P2, MED13L, EFCAB7, ATP5MC2,
HACD2, DNAH3, IDS, WDR72, ATOSA, PPIL6, UBR7, UBE2QL1, ACSM3, LYPLA1, ANKS1B, NSD2, TAF4B, PDZRN3, MYO1E, MCTP1, FAM218A, GTF3C1, FYN, CAPN5, KDF1, TRIM59, ERGIC3, GINS2, ALKAL1,
PCGF6, RETSAT, PRPF3, ZNF214, NDUFB9, EDA, SLC25A46, ADGRA3, RPIA, NKX2-1, RHBDL1, TCTN2, ASCC3, CDK7, FAM120AOS, DOCK3, IFT88, CNPY1, SSBP3, MYO5C, PLA2G6, ATP7B, NELFB, ZMYM4, CCDC124,
DNAAF8, WDR27, MAP3K10, SLC36A1, B3GAT2, PSMG1, GINS3, MTAP, PGAM5, FERRY3, DYNLT2B, PVALEF, SLC29A2, ACTR10, TTF2, RAB30, USP46, DLD, LRRC34, BLOC1S6, TLR6, TEX9, BEND5, UQCR10, C4orf36,
FAHD2A, FAM47E-STBD1, BCKDHB, SUPT20H, ATG16L2, BBS7, PIGZ, ZIC3, ZNF524, KAAG1, PGBD4, UCHL3, TM2D3, MFSD2B, GEMIN6, INCENP, LOC220729, LVRN, DISP2, GUCY1A2, EN2, MKI67, VTRNA1-1, FGF10, DNAJB2,
NRIP3, SLC35B4, ACOT9, STK32C, PICK1, NYAP1, ZNF527, CNOT3, ACTA2, MSANTD3, TPTE2P1, PLBD1, NPR2, MZT2A, MED18, FSIP2, FCF1, RABGEF1, SPAG5, SEPSECS, TEKT4P2, MRPS23, MRPL15, SMUG1, TXLNGY,
PLPP5, PPP3CA, PPP2R5E, HMMR, CWC27, ENOX1, ILDR2, BUB1, CHN1, TMEM272, ZNF589, ZNF774, BLOC1S2, CKAP5, MIR2682, SIDT2, RTF1, RPP30, PABPC1, NXN, ZNF497, BTBD10, EAF1, TRUB2, EXD3,
MPHOSPH10, B3GNT4, UPF2, BAD, PDHA1, MIR4322, KLHL36, MBTPS1, PPP2R5C, NDUFV1, AP3M1, PSMB8, CYP26A1, GTF2IRD1, GTF2I, TMEM255B, CTC1, NFE2, UBL7, MARK1, GART, SLFN12, CABLES2, SYNJ1, CPT1A,
DPP3, INKA2, DCLRE1C, LRTOMT, FSIP1, USP28, LYSMD3, KLHL32, ADAMTS7, TALDO1, PAK6-AS1, LRRC49, PISD, ZBTB45, KRT10-AS1, DPP7, THG1L, WBP2NL, RAI14, ENPP2, ACSL4, CEP70, CCDC110, CSF2RB, NPLOC4,
GALNT10, LOC100499484, WASF3, TRMT10B, PLEKHH1, RNGTT, FAM120B, LRRIQ3, DDX52, SCUBE3, SLC16A5, ZFP30, PRDM2, PSMC3IP, APRT, HEMK1, FOXJ1, ZNF738, ZNF468, ERCC1, MISO1, LNPEP, SNRNP48, LMBRD1, SCD5,
NEMP1, ROBO4, FBXO2, UBE2G2, VPS39, SLC35E2B, ZNF559-ZNF177, MOSMO, RTL5, PUS3, GBA1LP, CFAP300, LRRFIP2, ATP2A3, IFT70A, STARD9, SPICE1, MALT1, ZBTB8B, LYRM4, CD82, MIR4449, ZFAND3, NRF1, SMIM8,
NOX5, UBE4A, HSF1, INO80E, GNMT, DYNLT3, UBE2S, PRPF40B, LOC100289495, WASHC2A, ABCB8, TMEM242, RPLP1, CA11, MBD4, LOC391322, DCP1A, RFNG, ECRG4, EXOC5, PIAS4, ALG13, NDUFA2, GPBP1L1, CYP1A1,
PRELID1, UBASH3B, EAF2, KCTD17, PIGF, CIMIP6, GNL2, MYH10, DIRAS3, PDE7B, TMEM94, NOP14, CHERP, PHOSPHO2-KLHL23, APH1B, GLOD5, NGLY1, BORA, ERVMER34-1, RRP36, CYP2C18, SNORD49B, FKBP1B, SUCO, ANKRD33B,
INAFM1, AHCY, UBAP2, ENPP5, CHMP1B, TAF1, DYNC2LI1, FIG4, APC, THAP7-AS1, SYP, HEATR5A, WWC2-AS2, LARS1, KRAS, HAUS2, PKD2L2, AUTS2, ZNF660, POPDC1, SCAMP5, SLC26A6, MIR320A, INO80, LOC554223,
JAZF1, EXOSC5, SAP30BP, THAP6, PARP16, TXNRD2, RNASEH1, SCARNA16, MOCS3, LDOC1, RGS9BP, CD24, CFAP263, NDUFAF4, DOCK8-AS1, PHTF2, ART5, ZWINT, PSTPIP2, MFGE8, TIGD5, PCOLCE2, TMEFF1, ATP1B2, PHTF1,
PDRG1, WNT9B, TYMSOS, RMND5B, ZNF668, KLF14, SLC36A4, UPF3B, SEPTIN2, FADS6, GALE, GEMIN4, ASB3, NDUFAF2, CERS5, RRP1, GORASP1, ME3, ACER3, GHDC, POP4, TNRC6B, MYCBPAP, DPY19L2P2, MCEE,
FBXL8, KLHL42, FHOD3, PPP1R3F, STK36, ZNF287, EIF4ENIF1, C1GALT1C1, HIBADH, LAMB2, SNORA13, ADI1, TMCO1, FBLN5, RSL1D1, BLM, REEP5, LOC100506804, DUS4L, SELENOW, GAA, ANO5, DET1, SNORD26, SPRYD3,
UACA, FAM168A, CD274, TMEM256, ZNF165, ARHGAP5-AS1, CAPN1, VIRMA, B9D2, PIGX, DENR, DDX50, ARRDC1-AS1, HELZ2, MRPS12, ING3, LMTK3, LOC100289361, PSMB7, GALK2, EXOC7, EFNA4, RAB2B, MAGOHB, MTFR1L,
ALX1, TNPO1, ATP1A1-AS1, SNORD25, PLAU, ZNF597, TEAD3, USP2, PAFAH2, MYBL2, CROT, WSCD1, FAM201A, ZNF561, TMTC4, PFDN1, HDHD3, RPL7A, SLC9A7P1, RPLP0, ADCY6, IHH, ZDHHC23, GPC5, RBM18,
TEX264, NEO1, TMEM9, TTF1, SPCS1, VWA3B, GPATCH11, TOP1MT, GLRB, DBF4, TIPIN, SEC14L1, ZSCAN16, ZNF799, TOP6BL, UTP20, CRABP2, VGLL2, GUCY1A1, CCNJL, INPP5K, NDUFS5, MST1R, SEPTIN8, IL12A,
SERGEF, ATAD5, FBXO46, RELB, SHQ1, SLC9A2, ZNF24, TBC1D8, ZNF671, TARS2, RWDD4, SCAMP1, EPHA1, CAP1, LYSMD1, ZNF143, WWC2, SNX14, NDUFS7, PLLP, GJC3, ZNF438, HMGN4, MOSPD2, TLR1,
ZNF585B, BBS2, ZDHHC1, AXIN1, CCDC169-SOHLH2, CDKN3, SUOX, STX3, IGSF9B, AFG2B, SLC9A7, SLC46A2, HSD17B12, ZNF514, MT1E, STRADB, FAM76A, TBC1D2, PCDHAC2, CALHM5, ATP5F1C, CHST10, OST4, ZNF773, PPP1R13B,
CDC37, USE1, SIRT5, PRSS12, GFPT1, ERO1B, MRPS18C, PLIN3, FAM111B, EZH2, FEZ2, SLCO2A1, DNPEP, LOC646762, ZFR, ARFRP1, DDX51, NOL8, SMC5, AREL1, C11orf68, MRRF, SF3B6, TNFSF12, WDR77,
TMEM127, TBC1D30, TMEM26, CYFIP2, FEN1, TEPSIN, ABITRAM, RAP1GAP, TFB1M, RASL11B, CCDC184, SDS, SLIRP-OT1, RPL12, RTRAF, NXNL2, LHFPL1, MYL6B, HAUS3, TAF6L, MCM8, LOC400548, POLR2J, PRRG1, PPM1H,
SHC4, BEND6, CCDC83, PPTC7, SVEP1, XPO5, CERK, DIS3, SULT1A2, RSPH3, PRR19, TPR, KANK2, PRRT4, ABCG4, P3H4, WDR35, PLCB2, LMNB2, SWT1, TLE6, TMEM126A, INIP, CFAP20DC, URB1-DT,
POLR3D, RBMS2, TAF3, CSNK1G1, SPESP1, AMIGO1, TTTY14, LOC283194, NUDCD2, PDZD11, LINC00471, XRCC2, MRAP2, EOLA1, TTLL13, MED6, ACTL6A, GSDME, FOXRED2, NUDT19, THADA, MIR193B, LTBP3, ZNF763, EXOC3-AS1,
TCP11L2, HACL2, ANKRD36, STK24, LMNTD2, TIMP4, MRPS16, FANCE, ZNF79, DRC7, HMSD, ZNF213, ARHGEF16, SGSM1, MIF, SPDYA, STIP1, HMGA2, METTL14, RCHY1, INAVA, EBF2, PACS2, ZNF443, PRDM16,
KIF25, ARHGEF10, NUFIP1, CHMP6, C5orf15, METTL17, DBT, NCKAP5L, SRCAP, ATP10A, ZNF334, VPS13A, NAP1L2, ANKRD29, JHY, NUP188, TUBA1C, TMEM163, MELK, MYCNOS, SNRNP40, JPT2, COQ2, TTLL9, ATP5PO,
SV2B, LAYN, SMARCA4, UBP1, LOC100499489, ELOF1, UXT, LINC00222, NIT2, DCDC1, ZDHHC13, AACS, OSBPL11, DPYSL3, ANGPTL2, ATG9A, CDKL2, UQCC5, TEC, MXRA7, COG7, SOX30, SLC71A3P, TMEM41A, FAM133B,
HNRNPA1L2, GPR132, LOC100507373, ZNF600, STT3B, DENND6A, PSRC1, JCAD, TMLHE, SIM2, LOC728752, SLC35E1, NOL11, INSM2, PAXIP1, UBXN2A, TRIM13, FBLN1, TUBG1, HINFP, SPATC1L, WDR38, FBXO8, NGDN, CEP170,
IMPACT, NEIL3, NTAN1, ZFAND2B, LINC02908, ARSK, AMOT, SPATA4, RAD51AP2, ZNF691, GXYLT1, SNX1, DMXL2, LOC728743, MSRB3, MIR3936HG, RPL27, UBN2, BRD3, NR2C2, SLC2A6, AAGAB, XPO6, HECW2, NUBPL,
EVI5L, NCAPD3, CA12, MAPK3, FBXL6, MYZAP, PITPNC1, FAM156A, EPHB3, RNASEL, KCTD8, DCTPP1, TLL2, INPP5A, RDH14, SMARCD3, XKR8, ABCC4, NTHL1, DYNC2H1, ANKRD63, HIVEP3, DDX41, HAUS5, SPAG16,
ZNF784, TMEM106B, HIGD2A, TYMS, SUFU, CENPE, RNU12, NSMCE4A, PIGB, TSPAN14, HPCAL1, MPHOSPH6, RUNDC3B, ROBO2, LOC100506469, TP53, TTC1, ARMC7, MIR107, FAM169BP, UBTD2, PHF7, FANCF, HCG25, PRPF39,
DNA2, SPIN3, RGS10, ATG4A, CREG2, ZFAT, DSN1, TRERF1, MBD5, AGPAT4, DRAM1, CHCT1, PTMS, PLA2R1, BTF3, HDAC9, CRACR2A, SLC16A1, CENPP, ILF2, MCFD2, DOC2B, GPC2, MIR152, ZNF653,
SLC10A7, NOLC1, RNF2, XAB2, CEP41, LRRK1, DAPK2, KIF3B, NSRP1, LOC399815, CEP120, GANC, AP1S2, B3GALNT2, SMIM10L2A, RBM24, AKAP5, ESPL1, ESR2, TMPPE, TMEM216, PELI2, MDP1, KAT5, PCBD2,
CMTR1, METRNL, DNAH9, ITSN2, TMEM128, CHKB, CH25H, COCH, TTBK2, MSRB2, NPHP3-AS1, QTRT2, DKC1, OSBPL6, BLVRA, XKR6, LPAR5, PAM, KCNIP2, EIF2D, ZNF430, ZBTB20, SNORD49A, IMPA1, ULBP2,
CEP89, TTLL7, LAMTOR2, NAA40, SDF4, DHX57, RILPL2, BMP8B, PDE4A, H2BC18, CIMIP2C, BNIP1, ZNF800, SYT17, PTPA, BTN2A3P, GRTP1, APBB2, BBLN, DACH2, NOL4, GPKOW, ARPC3, SYNC, JAZF1-AS1,
TRPM7, HBS1L, PGAP3, H2AX, COLEC12, PTPN13, PGPEP1, LRRC31, DNAH11, COX10, ABCC1, MTMR7, MAPK9, EMC2, NCBP2, CARD8-AS1, FECH, BLVRB, MOCS2, ZFP90, PPP1R26, MAP4K5, RTL10, TMEM126B, PPIE,
CNOT2, FBXO25, GSTA4, MRM2, HSD11B1L, ATF1, GFER, MIR3655, SDHAP2, ZP3, SERP2, TBC1D16, HAUS6, METTL4, A1BG-AS1, PSMD10, SSRP1, PRORP, ULK3, RPRD1B, B3GAT3, EMC3, COMMD3, CA13, TSPYL4,
ZNF624, LINC02875, OSBPL3, HIRA, ASNS, ZNF703, YIPF1, HDAC11, DMAC2, SNPH, BCAP31, FAHD1, TRMT2B, NDUFS4, RANBP2, PHLDA3, ZNF623, ELOVL3, AGBL5, MRE11, IP6K1, TRIM36, SAAL1, LPAR2, EIF3D,
MKKS, FBXL2, QTGAL, OXA1L, CRELD1, NDUFA12, DYM, PEX14, HSPE1, ISCU, MYLK-AS1, RHOT1, UQCC3, TIMM13, HSPH1, NDUFV3, GNAZ, COX7A2, SLC19A1, ZC3HC1, SYNJ2BP, TOP2A, PRKCE, TONSL, FAAH,
ACAD10, UBE3B, DCTN6, CEP126, DBF4B, TRAPPC2L, GALNT4, AP5S1, NECAP1, WDR33, PCSK7, MOB1A, ZNF641, MX2, MRPL30, ZBTB17, CTDP1, MCMBP, ANGPTL1, SHANK3, FBXO4, SMARCA1, TWNK, PXMP4, POMK,
DNAI3, SURF1, IRAK1, FAM220A, DNAJC27, FKTN, GPAM, DBI, FBXL19-AS1, RNU11, KCNJ2, ZSWIM6, RTTN, ECH1, PDE9A, MRPL11, SLC2A4, HSPA13, PIDD1, TTC8, BLTP3B, FANCA, FTSJ1, MFSD11, DNAH10,
RMI2, CRTC1, TRAPPC2B, RHOQ, MAN2C1, SKA2, PODN, LLGL2, ANKIB1, TRAPPC8, ALDH1A2, EREG, C11orf21, VPS18, CFAP410, AARS2, EIF2S1, H2BC8, CLPTM1L, PPP3CA-DT, BRD8, EPC2, GPAT4, CDC6, ST6GALNAC2,
FLVCR1, H2BC21, VPS26B, ERMARD, MIR9-1, SNORD55, MRPS14, TMEM14B, NUP214, SNORD59A, CCDC28A, ENTPD7, LOC283922, MTOR, PPP6R2, TAX1BP3, CYRIB, MRNIP, FAR1, BHLHA15, AKAP10, MIPOL1, TAF9B, BSN, CA3,
RBM7, RELL2, CASP6, BOLA1, KIAA1755, ME2, MACROD1, PGM1, NCOR2, MTMR9, SLC7A5, ERGIC2, LIMA1, ZNF706, CDCA7, BDNF-AS, ERMP1, ARL6, ARFIP2, CENPH, LOC148709, ALG10, LCORL, MORN2, NSL1,
FAM219A, ATOSB, ZBED5, SLC71A2, ZNF442, ARHGEF3, ANXA7, TRAIP, REPIN1, A4GALT, RHNO1, GALNT11, PIP5K1B, CEP76, CORO1B, PRXL2A, WDR89, WDR19, KLHL23, PITRM1, NFAT5, SHBG, HDDC3, CISD1, ZCCHC14,
APBB1, RPL23AP7, PEX16, ANTKMT, C1R, RPF2, ZNF491, LOC100507462, RAB3A, KIF4A, CCDC15, SCYL1, ARGLU1, GLB1L2, SMIM10L2B, MLNR, ZDHHC16, TSPAN19, WWC3, COBL, C7orf57, NLE1, LRRC42, NPY5R, PPFIA2,
IDH3B, MAPK4, ZNF700, PINX1, PRKN, SLC1A1, TMEM232, ECM2, SPIN1, KANK4, SLC2A13, NEURL4, DAP3, NUP88, DDX18, ILF3, EXOSC2, SLC75A1, TEKT1, LNX2, RGS17, ARG2, BRIP1, RACGAP1, MSTO2P,
INSIG2, PLCE1, CCDC178, DGKZ, TESK1, NEDD4, SCN3B, VCPKMT, RAD9A, ZPBP, ARHGAP19, VAV2, GGN, NUDT17, KPNA1, RNF217-AS1, STX12, CWC25, MRPL44, LOC284023, SNORD27, MRPS17, BIRC5, NEK9, ANKEF1,
ASF1A, LOC441242, UIMC1, PTRHD1, CRIPT, PPP1R12C, YAE1, ATXN3, GRB14, COMMD10, CTSV, NFATC4, PCBP1, LDAH, MPHOSPH8, MYRF-AS1, C16orf46, MTMR12, ZNF618, AVPR1B, CYP1B1, SBDS, ZNF440, TRAM1L1, AMMECR1,
PSME3IP1, NCAM2, MMS19, CAP2, CRIP3, ARMC3, HDGFL3, KLHDC7A, PILRB, INTS4, ACOT12, TMEM63C, CADPS2, RPL26L1, UCKL1, ZNF41, TMEM200B, CBX7, MIR611, RBM20, EMC6, CACNA2D4, LOC643387, GMPR, SLC5A9,
STAG3L4, TPGS2, NTAQ1, SNRNP25, TIMM21, ZNF816, KIAA1614, H2BC26, BUD13, MIR1181, MCF2L2, CA8, CELF6, ZSCAN2, CLTCL1, ZNF816-ZNF321P, PRELID2, HP1BP3, LARP1B, CHST2, ALG1, GLA, FAM167A, GMPPA, SUPT4H1,
KANK1, RABIF, ATE1, ZNF646, PARD6G, TIMELESS, ZMAT3, SECTM1, ARFGEF3, FKRP, MGP, CHAC1, ETF1, MTHFD2L, GTPBP4, RCAN3AS, CAMK2G, TSPAN5, PLEKHM1P1, DDX11, ZNF510, PRC1, DAGLA, PF4V1, PSMD13,
POMT1, TXN2, HRH2, TYW3, PUM3, MIOS, STRN, SF3B2, POLRMT, ZNF747, MATR3, APOO, TRIM68, MCUB, RGS9, RSPRY1, BTBD6, ATP6AP2, QTRT1, FASTKD2, ZNF546, ADGRV1, LMF1, GK5, ZNF804B,
E2F7, SDK2, ABCA5, CHCHD6, TCEANC, TAF1B, DHRS7B, MRPL20, PLXNA4, ULBP3, PHKA1, MYG1, ZC2HC1A, FBXW2, TBR1, ARHGEF10L, BPGM, ZSWIM1, SLC52A2, MOSPD1, POLDIP2, P4HA3, CENPN, VPS33B, USF1,
GEMIN8, AK9, SHISA5, ZNF835, DPH6, IFT38, BICD1, SPTLC1, TMX2, SMOC1, BRAP, AKAP7, SCML2, WHAMMP3, MAVS, CFAP91, WDFY1, C6orf120, SEC22A, ISOC2, PWP1, FBXL18, RTN4IP1, RASSF8, CNEP1R1,
PDCD6, ZNF25, BOD1L1, PHF6, ACP1, METTL18, DANCR, GBP4, STK32A, CYP2B7P, POLR2C, FBXO5, PSMD4, SNX17, KCNH1, SMIM29, DPY19L4, HES6, CARD9, RSPH1, FAF2, PPP1R36, CEBPB, MSTO1, MAGI2,
CACHD1, SH3BP5L, MCMDC2, HOMEZ, PEX26, VDAC1, FTCDNL1, WARS2, PGAP6, NFXL1, CFTR, PRR11, ENTPD2, RIPPLY3, LOC100134868, LOC100130987, ZNF837, PTPN23, JRKL, NFIX, NCK1, IMMP1L, ANKRD26, WDR20, HS3ST1,
HS3ST3B1, SPATA7, EID1, DNAJC18, SPIN2B, PJA2, ELP1, CC2D2B, COPZ1, TIRAP, HTR1E, TTK, URB1, TOMM20, BTBD8, TAF12, MIR3180-4, SAMM50, SLC16A12, RAB35, LONRF1, UQCRB, PPRC1, NOP16, ECD,
GPN2, AURKA, SPEN, PDP1, FNBP1L, POLE3, MYOM1, ORC1, GFPT2, HMCES, HENMT1, IFT56, DISC1, GBGT1, INTS8, RPL28, CCDC22, PRR5, SLC12A8, CREBL2, PPM1F, INTS14, TBCE, TINAGL1, TCEAL3,
GOLGA8B, ZNF768, ACAP3, LOC646626, ARIH1, ABHD5, SLC25A34, ZNF670, CAMK1, NDUFAB1, PYGO1, AK5, ABCC10, ZNF77, PCDHAC1, CFAP70, SNX16, PPFIA3, COG4, KRABD3, CDK11A, P2RX4, MTX3, PMS2P3, RND2,
TRMO, CCNP, PTPMT1, NEURL1, KPNA5, ZFYVE1, CEP350, MIER1, SEC61G, TMEM100, SLC25A4, LIG1, R3HCC1L, LPCAT4, DNAAF3, LTBR, TMEM120B, TSSK6, STRBP, ZNF833P, KNSTRN, COQ6, DDX59, DENND3, ZNF286B,
LHFPL6, PTK6, POU3F2, HSPD1, SLC17A5, RBM8A, DDX11L2, STAMBPL1, LRRC23, RALBP1, PARP3, MATN3, CLYBL, ATPAF2, RALYL, DLX4, YIPF3, TASOR, PLGRKT, BRCC3, MIR4754, PTRH2, ERCC6L2-AS1, CACNB4, FAM234B,
MRPL4, ZC3H7A, NDUFB1, SLC35E4, SDF2, RHPN1-AS1, MTF1, ACTR3C, PRMT5, FABP3, UBXN6, CA2, CYP4V2, SCARB2, KRABD4, LOC642846, PRTFDC1, COPG1, RMND5A, HAS3, LDHC, PRXL2B, SUPT6H, CARMIL3, ZNF20
